Organism: Caenorhabditis elegans
Source: WormBase anatomy annotations

Genes expressed here (7):
- egl-18 (Putative transcription factor egl-18): WBPaper00004833
- elt-6 (Transcription factor elt-6): WBPaper00004833
- hlh-2 (Helix-loop-helix protein hlh-2): WBPaper00002826
- hnd-1 (Hand transcription factor 1): WBPaper00040986 | uncertain, WBPaper00006002
- med-1 (GATA-type domain-containing protein): WBPaper00004636
- nhr-2 (Nuclear hormone receptor family member nhr-2): uncertain, WBPaper00002779
- pha-4 (Defective pharyngeal development protein 4): WBPaper00040986; WBPaper00003134

Genes expressed here: WBPaper00040986 (24):
aptf-4, attf-2, B0310.2, die-1, dsl-1, egl-27, eor-1, F16B12.6, his-72, hlh-1, hmg-11, hsp-3, isw-1, lin-13, lsy-27, med-2, mml-1, ref-1, sdc-2, sea-1, skr-8, tbx-11, tbx-35, ZK185.1

Structure: MSppp
embryonic cell
Identifier: WBbt:0006710
Parent terms: is a embryonic cell
